# acetolactate synthase complex

Organism: Arabidopsis thaliana
Source: Gene Ontology annotations
Aspect: cellular component
Evidence codes: IBA biological aspect of ancestor

A dimeric (a large and a small chain) or tetrameric (two large and two small chains) enzyme complex. Catalyzes the formation of acetolactate from pyruvate.

Genes annotated directly (1):
- CSR1 (chlorsulfuron/imidazolinone resistant 1): part of, IBA

Identifier: GO:0005948
Synonyms: acetohydroxyacid synthase complex
Parent terms: is a transferase complex; part of cytoplasm
